GO term: regulation of membrane depolarization during cardiac muscle cell action potential
Species: Danio rerio
Database: Gene Ontology annotations
Description: Any process that modulates the frequency, rate or extent of membrane depolarization during a cardiac muscle cell action potential.
Identifier: GO:1900825
Parent terms: is a regulation of membrane depolarization during action potential
Regulates: regulates membrane depolarization during cardiac muscle cell action potential
Aspect: biological process
Evidence codes: IBA biological aspect of ancestor

Genes annotated directly (1):
- rangrf (RAN guanine nucleotide release factor): involved in, IBA
